Organism: Mus musculus
Source: MSigDB 2026.2.Mm, Mammalian Phenotype Ontology

Members (12):
Hprt1, Efemp2, Nostrin, Sdc2, Git1, H2ax, Rac2, Adamts7, Erg, Nrarp, Lif, Anxa1

Gene set: MP_ABNORMAL_VASCULAR_ENDOTHELIAL_CELL_PROLIFERATION
anomaly in the ability of the cells that line the vasculature to undergo expansion by cell division
Exact source: MP:0020146
